# clathrin-coated vesicle cargo loading, AP-1-mediated

Organism: Saccharomyces cerevisiae S288C
Source: Gene Ontology annotations
Aspect: biological process
Evidence codes: IMP mutant phenotype

Formation of a macromolecular complex between proteins of the AP-1 adaptor complex and proteins and/or lipoproteins that are going to be transported by a clathrin-coated vesicle. The AP-1 adaptor protein complex is a component of the cytoplasmic coat found on clathrin-coated vesicles, and binds to sorting signals of cargo to facilitate their trafficking.

Genes annotated directly (2):
- LAA1 (AP-1 complex accessory protein LAA1): acts upstream of or within, IMP PMID:30523155
- LAA2 (Laa2p): acts upstream of or within, IMP PMID:30523155

Identifier: GO:0035653
Synonyms: cargo loading into clathrin-coated vesicle, AP-1-mediated
Parent terms: is a clathrin-coated vesicle cargo loading
